# organelle membrane fusion (GO:0090174)

Organism: Danio rerio
Source: FishEnrichr library GO Biological Process 2018
Set type: genes annotated to a Gene Ontology biological process

Genes (50):
bmb, gosr1, si:ch211-266g18, snap23, snap25a, snap25b, snap29, snap47, stx10, stx11a, stx11b, stx12, stx12l, stx16, stx17, stx19, stx1a, stx1b, stx2a, stx2b, stx3a, stx4, stx5a, stx6, stx7l,
stx8, syt10, syt11a, syt11b, syt13, syt14a, syt14b, syt15, syt16, syt17, syt1a, syt1b, syt2a, syt5a, syt5b, syt6a, syt6b, syt9a, syt9b, sytl1, sytl2a, sytl3, sytl4, sytl5, vamp7
